# Slc42 family ammonium transporters (SLC42)

Organism: Drosophila melanogaster
Source: FlyBase gene groups

Members (2):
- Rh50 (Rh50)
- Amt (Ammonium transporter)

Identifier: FBgg0001657
Parent terms: subgroup of Transmembrane carrier proteins (SLC)
